GO term: ascending aorta morphogenesis
Species: Rattus norvegicus
Database: Gene Ontology annotations
Description: The process in which the anatomical structures of the ascending aorta are generated and organized. The ascending aorta is the portion of the aorta in a two-pass circulatory system that lies between the heart and the arch of aorta. In a two-pass circulatory system blood passes twice through the heart to supply the body once.
Identifier: GO:0035910
Parent terms: is a anatomical structure morphogenesis; part of ascending aorta development; part of aorta morphogenesis
Aspect: biological process
Evidence codes: IEA electronic annotation; ISO sequence orthology

Genes annotated directly (4):
- Hes1 (hes family bHLH transcription factor 1): involved in, IEA; ISO
- Hey2 (hes-related family bHLH transcription factor with YRPW motif 2): involved in, IEA; ISO
- Sox4 (SRY-box transcription factor 4): involved in, ISO
- Tgfb2 (transforming growth factor, beta 2): involved in, ISO
